Disease: mitochondrial trifunctional protein deficiency 2
Species: Homo sapiens
Database: Alliance of Genome Resources disease annotations
Description: A mitochondrial trifunctional protein deficiency that has material basis in homozygous or compound heterozygous mutation in the HADHB gene the beta subunit of the mitochondrial trifunctional protein, on chromosome 2p23.3.
Identifier: DOID:0060999
Synonyms: MTPD2; trifunctional protein deficiency, type 2
Parent terms: is a mitochondrial trifunctional protein deficiency
Evidence codes: IAGP association of genotype and phenotype

Associated genes (1):
- HADHB (hydroxyacyl-CoA dehydrogenase trifunctional multienzyme complex subunit beta): implicated, IAGP
